Organism: Mus musculus
Source: miEAA, miRPathDB WikiPathways mature

microRNAs (17):
- mmu-let-7e-5p
- mmu-miR-126a-3p
- mmu-miR-133a-3p
- mmu-miR-151-5p
- mmu-miR-16-5p
- mmu-miR-18a-5p
- mmu-miR-195a-5p
- mmu-miR-23a-5p
- mmu-miR-29a-3p
- mmu-miR-29b-1-5p
- mmu-miR-29b-3p
- mmu-miR-3090-5p
- mmu-miR-346-3p
- mmu-miR-34a-5p
- mmu-miR-499-5p
- mmu-miR-5100
- mmu-miR-5110

microRNA set: Focal Adhesion
